Set: Olig2
Species: Mus musculus (genes given as human orthologs)
Database: Harmonizome dataset JASPAR Predicted Mouse Transcription Factor Targets 2025
Description: oligodendrocyte lineage transcription factor 2. This gene encodes a basic helix-loop-helix transcription factor which is expressed in oligodendroglial tumors of the brain. The protein is an essential regulator of ventral neuroectodermal progenitor cell fate. The gene is involved in a chromosomal translocation t(14;21)(q11.2;q22) associated with T-cell acute lymphoblastic leukemia. Its chromosomal location is within a region of chromosome 21 which has been suggested to play a role in learning deficits associated with Down syndrome. [provided by RefSeq, Jul 2008] (NCBI Entrez Gene Database, 10215)
Link: https://ncbi.nlm.nih.gov/gene/50913
Set type: transcription factor
Association: target gene-transcription factor associations predicted using known transcription factor binding site motifs
Measurement: association by computational motif search

Genes (2500):
SYCP3, KRTAP4-3, KRTAP4-5, KRTAP4-1, KRTAP5-2, ZNF34, VN1R5, KRTAP10-11, FBXW12, PRAMEF7, KRTAP5-11, CWC22, GBP6, KRTAP4-12, H2BC13, KRTAP13-3, PRL, GSDMC, IFT70B, APOL3, MSANTD5, WHRN, FAM9B, KRTAP29-1, SERPINA3,
SSX4B, OR2T5, SERPINB1, OAS1, MFAP1, KRT33A, SPOP, SEMG2, MRGPRX1, LY6S, KLK1, ZNF429, TSC22D4, DEFA6, CTAG1B, LILRB5, CD300LF, KRTAP16-1, NNT, KDM7A, FA2H, CRTAC1, DEGS1, TADA2B, OR5P2,
SCRIB, SYNM, FZD9, MAP3K9, RASSF3, SLC9A7, CDC5L, GSTP1, NAV1, CCL21, RTL8C, RBM15, KRT6C, SPG11, TBCC, SKIL, ZNF319, C4A, NCOA1, ERH, TTC13, PCDH10, MNX1, SRMS, SULT4A1,
DMTF1, DLGAP3, KPNA2, IRF2BP2, RET, HOMER2, BCL11B, NLRP4, LEFTY1, UNC5A, YAF2, FBXO33, ASCL1, LOC102724023, IRS1, HCCS, CDC42BPA, PHF12, SERPINB6, RAMP2, CD209, PYCR1, GLYCTK, FBXO11, PPP1R2B,
RNASEH2A, DLL3, G0S2, ESCO1, SGK3, RNF166, UNC13C, GDF11, APBB2, BRWD1, GAB2, KRT5, IER5L, GALNT18, XPO4, LRRC10B, SCO2, DNER, GUSB, TACR1, KAT6A, MISP3, H2BC4, PPP3CA, AZIN1,
SH3GLB1, FRAT1, CNKSR3, NOG, APBA1, GRIK3, PPP1R3D, KCTD8, MAFB, SOWAHB, PLP2, EIF4G2, RSPO3, GDNF, PRICKLE1, ARV1, NHSL1, CRACR2A, PIK3CB, SOCS1, FAM217B, GDF6, SH3BP5, STK39, H2AC4,
ADCY9, CSRNP2, BRD1, GNA11, FAM78B, CELSR1, LRIG1, FEM1C, SSH1, LONRF2, WWTR1, PACS1, RALGPS1, ABR, NEXMIF, DORIP1, CYP3A5, OR8K3, ZNF483, PVALB, S100A2, TNIP2, ZNF845, DSG1, CYP4F2,
UNC93A, DDX59-AS1, PTPN12, EPB41L4B, KPNA3, CDK13, RAB14, HLX, ALPP, TPD52L2, SCT, HDAC11, ANGPTL2, RDH16, PARP12, ADAMTSL2, ZNF233, LRRC55, ZNF775, IL1R2, GJC2, CDC34, KCNA5, PDZRN3, C2CD4C,
DCAF5, EME2, DCAF12L2, RUFY1, NAP1L5, AK1, SH2D3C, PTCRA, TTPAL, NR4A3, FAM110A, MRPS34, KRT79, NCCRP1, LFNG, PDZD2, LRRC14B, SLC25A15, GPR135, RNF185, ERGIC2, RBM20, HNRNPL, FBXL22, USB1,
ARPC5L, YRDC, FAM163B, KCNA6, MRGPRE, DPEP3, CNBD2, SLC27A3, AK3, REEP5, EGLN3, NXN, VASH2, TXNDC16, ARHGEF28, TUBG2, TPM2, RPL35, NPRL2, DOCK6, PTGES3L, NXPH3, SCAND1, EIF4A3, PANX1,
CTU2, TMEM200A, SPRTN, HID1, TBC1D8, ACSL4, KRT80, CCDC9B, DIPK1B, LARGE1, SMIM29, H4C15, TMT1A, GALNTL6, PDK3, NPM2, SAFB, PFN2, ZDHHC22, MAPK6, UTP14C, CTBP1, PTPRCAP, IBA57, POU3F3,
TIMP2, CHRM3, CACNG7, MAP3K4, PRPS2, GPR108, TDRD6, CACNB1, ADRM1, B3GALT1, OXTR, TRAM1, NRBF2, UNC13D, HPDL, ZBTB2, RBBP7, PTPRT, RNASEH1, LTBP3, MVB12B, XKR4, ARMC8, USP48, STAT2,
PRAG1, SLC60A2, NCOA3, FRYL, OSTM1, MORN1, PDE7A, PLEKHF2, SAMD5, SFRP5, HEATR5A, CHRFAM7A, NAV3, WDR76, ABHD2, EXOSC3, NR2E1, PDGFB, UBTD1, ACAP2, SLC25A21, MSL1, SETD7, RRM2B, SBF2,
IGF2BP3, MTERF1, CCDC85C, SNTB1, SLC20A2, CEP152, CCDC69, ISM1, RNF217, SOX3, MIMS2, NCALD, PUF60, GSPT1, WASL, TMEM18, CGREF1, PGP, PSME4, FGFBP3, UBE2QL1, AP1AR, CEP85L, YPEL2, SBSPON,
ZBTB7C, LMX1B, SLC38A2, TEAD4, HNRNPU, RIMS2, ZNF362, MYL12B, REV1, SPTLC2, RRAS2, LIN54, PPP1R12A, KCTD1, MAST4, MTCL1, FBXW7, SCAF4, CORO1C, CCDC116, CLOCK, USP42, POLG2, DYNLT2, KRTAP1-4,
SLC22A2, IDI2, CDPF1, SSC5D, FSCB, OR5H15, CLDN34, POU3F1, OR2H1, NKPD1, IL17F, CLEC2D, OR4E1, OR5AN1, FBLIM1, RBMY1D, GSTM1, OVOL3, IFNL2, CYP4F8, H2AL3, PLPP7, GREP1, CADPS2, MYADML2,
CD200R1, PABPN1L, CARHSP1, TPGS1, SYNC, PYCARD, KANK4, FUNDC2, CBFA2T3, MST1R, POLL, MS4A6A, STEAP4, TMEM214, NT5C2, ALYREF, ASB18, TMTC4, CABP4, MAPRE2, FGF22, TBX4, DPCD, ATP4A, PTH1R,
SLF2, PTPMT1, LMBR1L, NKAIN1, ZCCHC24, REG1A, SERPINB9, SLC25A32, CDK2AP1, SLC6A20, SIGLEC15, RBM24, ABCB6, ARHGEF37, PEX5L, FAM111A, CHRNA1, SIAH2, PINK1, SCRN1, MAP3K10, TIGD3, METRN, ELOF1, CNKSR2,
AP3M1, SMAD3, KCNK4, CLK3, SLFN12L, PIP4K2A, ABHD3, SLC24A4, UFM1, MGAT5B, CMPK1, USP32, CLPSL2, TNFRSF10D, PPP1R3F, SBK1, DCAF13, DBNDD1, MPP2, CPLX1, ATMIN, SPNS2, TMEM216, TPMT, STK4,
NPY5R, PTAFR, PRODH2, PDIA2, SPSB4, IDH2, GLYR1, NPPC, COLEC11, ADAMTS2, ARHGEF7, LDHD, KHDRBS1, KLHL34, PITPNM1, E2F1, PTPRM, ZBTB18, TRIM62, THPO, PRRT4, GNPDA1, RASAL3, MOCOS, THSD7A,
PCMTD1, MAGI3, DOK5, GOT2, OTUD3, TGIF1, CD2AP, RUSF1, LOC107987479, SLC60A1, SIDT2, PTCH1, FOXN2, PDE11A, OPTN, BPNT1, NPEPL1, GPC1, EIF4EBP1, FAT1, SLC38A1, AFF2, ACOT11, AGAP1, LRRC7,
PLD6, RELN, NFKB1, EMILIN3, SAFB2, CRHR1, ZFHX2, CD55, SH3BGRL, HOOK2, PRKDC, JAKMIP2, SCFD2, CDT1, KCNK6, CABP1, DES, ESAM, FEZF1, CPZ, TAF9, DISC1, SEMA7A, SMG5, ZBTB1,
NCAPH, SEC31B, BIN2, MAVS, MYCN, FRMPD1, DCAF10, SLC25A28, MAP4K5, MICU2, CLASP1, PLCE1, OSBPL10, ELMOD1, LTBR, PRDM8, STK35, ATP2A2, MYO1B, PTK2, MSANTD3-TMEFF1, TUSC1, LGI2, CAAP1, SGTB,
CRH, MFSD6, BHLHE40, DNAJC1, MED17, RSPO2, NCBP2, NOL9, PAX7, UST, IQCK, SOX12, HES6, SLC35G1, DACH1, ARPC1B, KREMEN2, MOV10, RHOF, NSMAF, PARP8, CAPN15, DMPK, CMTM7, MAZ,
ANKIB1, CCR7, CLDN23, NLN, SOAT1, ZBTB25, MYB, TEX261, CD70, MAP6D1, STX12, UFL1, HTRA3, UBN1, MAN1C1, WAPL, WARS1, ATP5PO, PABIR2, NCBP2AS2, AFG1L, SEPTIN11, ZFTA, DLGAP4, RMI2,
DKK1, GBX2, FAM76A, SLC25A37, CALR, NCOA7, KRIT1, HS6ST3, ROCK1, RASL11B, LRRC14, SPRED1, TRPC4AP, PPP1R14D, APBB1, DOCK11, TAF7L, SC5D, EMX2, DDHD1, DUOX2, PLBD2, PRDM4, MAN2A1, FYCO1,
MGRN1, ADNP, IGFBP3, IGFBP7, SOWAHA, SULF2, CITED2, MIA3, TM9SF1, ARFGEF1, WDFY3, SLC27A4, STOX1, RHBDF1, MOXD1, PURG, CDC42SE2, TMEM86A, CECR2, TMEM158, GRIK4, MMP11, DDX51, SETD1B, SLC35E3,
ARL4C, BOD1L1, IRX1, PDE8A, PRDX5, CTIF, SGCD, DERL2, IKZF3, HMX3, GOLIM4, SLC39A14, CAMSAP2, LEMD3, NEUROG2, ERLIN1, NOC4L, PKN2, KCNIP2, SH3RF3, HERPUD2, SLC23A1, SHTN1, TRIL, SLC16A7,
DSTYK, ECEL1, SOX11, ATXN7L1, TXNDC9, PPARGC1B, AJUBA, E4F1, RAP1GDS1, GGNBP2, ZMAT3, U2AF1, PTPRK, RAB15, BRSK2, JAZF1, ZNF777, CNOT2, GLI2, WIPF3, PPM1L, NFKBIA, PABPC1L2B, OXLD1, POU2F2,
CCDC66, NOB1, PROC, CCDC137, PLEKHA2, CNNM3, SYNGAP1, CC2D1B, PANK1, USP1, BTBD8, NSD2, TMEM121B, SMIM32, CHST2, PHACTR2, KDM1A, RAB33B, PPP3CC, EHMT1, MARK2, KCTD12, RILPL1, SMIM19, DYNLL1,
FBXO45, TWSG1, CACNA2D1, SMAD7, CUX2, TTBK1, ZHX3, POU3F2, FAM53A, NHS, ENHO, SNX18, IQSEC1, AXIN2, MAST2, CCDC86, DSCAM, NOVA2, TBC1D4, IL6R, PARD6B, ACTR2, GLIS1, ETNK1, PCDH1,
RBM5, MFAP4, DLAT, MACF1, KSR2, ARHGAP35, LRCH2, FAM3C, STRIP1, TBX18, SRFBP1, SLC16A10, GLS2, NPR1, ZBTB5, BCAR3, RCOR3, HRH3, SIX4, DPF3, PTGFRN, LTBP1, FAM43B, ARF3, GRB2,
CDK8, CCDC92, RANBP9, XRN2, NLK, RAB35, PDS5A, BNC2, BET1L, ANTKMT, HASPIN, MACIR, EEIG2, PGLS, BHMT, RAPGEF3, LRRC25, GNE, NUMBL, OR5D14, CALHM1, FBP1, OR7E24, PRSS2, ERICH4,
HAMP, KRTAP24-1, HCAR1, TIMP4, FUT1, ARL6IP5, SYTL1, FOXP3, CDC25B, ANXA9, SLC19A1, OR6B3, EYA2, OR4C45, HRC, ENG, SLC10A4, GYS2, ATP1A2, C1R, ZNF354B, KCNE3, CYP4F12, FGFR3, SLC5A11,
YWHAZ, PLXNB3, BICC1, RSPH6A, ADAMTS4, SPOCK2, AGTR1, RAET1E, MPRIP, IFIT3, ZBTB12, KCNG4, EXOC3L1, TAS1R1, KLHDC7A, EDARADD, PNLIPRP1, PRPSAP1, GET3, ASDURF, PCNX4, FAM236B, DMRTB1, GCNT7, NKAIN3,
PCSK2, TESC, KRT32, PLA2G2F, TFAP4, NLE1, CD27, SOS1, EPOR, ZC3H12D, PIDD1, LRRC17, CDCA8, OBSL1, PLLP, P2RX6, ZCCHC12, MRI1, LOC102724652, SNED1, KCNN1, PRAF2, NPHS1, TMED3, EEA1,
NIPAL4, HAVCR1, SLC6A17, OR2AK2, SPO11, ZNF623, MCAT, VPS51, NRK, AAMDC, IL22, EFCAB8, DHRS4L2, TUBB, AVPI1, PKD1, GAL3ST3, EBF2, TMEM101, NPPA, TFAP2C, SLC25A52, KCNC2, CEACAM16, LIN28A,
RABL3, AK8, TULP2, FUT4, RNF222, ASAH1, MMEL1, CBR1, PYGM, KCNK16, GATM, MYOZ1, OR14A2, RPUSD4, CIRBP, SNAI2, ELMOD2, ST8SIA2, TLDC2, EXOC8, DENND6A, DR1, KRT76, GPRIN1, SLC44A4,
SLC44A5, SIRAL1, NUDT19, DRG2, NDUFV2, SHISA2, BIRC5, HAUS5, SLC39A8, SEPSECS, DIRAS1, MED14, CHAC1, ASB10, MRM1, CACNA1E, DDR1, WT1, EHHADH, OR10A3, ABHD16B, DMAP1, HES3, FILIP1L, TNNI1,
CCRL2, NANOS1, NANOS3, RFESD, NEXN, SIX5, GPR6, FAM3D, FPR2, ACOT1, CACNA1G, TRIM60, TRIM61, TELO2, ISOC2, OST4, AMHR2, TMEM233, SCIMP, LZTS1, CREB3L3, SOCS5, DPY19L3, SFT2D3, VDAC2,
TRIM39, SLC2A7, TBC1D30, STX11, MOSPD1, STMN4, CAPN3, YPEL5, SAPCD1, TNFRSF11B, FAM13A, STAT3, TMOD3, PSPN, BUB1B-PAK6, DEPP1, LHFPL6, NSG2, SPDYE21, SMIM44, PRRT1B, SPPL3, LRIF1, PLA2G3, LRRN1,
ADAM18, ABI1, ADCY8, BACC1, RIPK2, ADGRL2, USP9X, ALDH3A1, TRPT1, CTRB1, BCL2L11, GPR62, GNS, B4GALNT2, FOXP4, DYNLT1, TSLIG3A, RWDD2A, EXT1, NEIL1, GADD45G, ANTXR2, PDHX, CHRNA6, ASTL,
EGR4, EPCAM, MRPL15, DDX25, FADD, PCDH12, TEKT5, DSC3, TCEANC2, TECPR2, TMEFF2, TRIM52, CDH11, KDM8, KCNF1, RPS6KB1, MKRN3, FAM222A, OTUD7A, ACTC1, LHFPL3, PLXNC1, TRAPPC11, AMIGO1, STXBP5L,
PLAT, CLIC4, PAGR1, RRP7A, ASAP2, TFAP2E, UBE2D2, UBE2D1, KIAA0513, MRPL40, CAV3, ZNHIT3, ZNHIT6, PAG1, NGFR, KPNA7, CALML3, AGRN, TRIM23, RAP1GAP2, ABHD6, AGO4, MAPK11, LRRFIP1, RBSN,
STARD13, NAE1, PUS3, PURB, MAN2B2, CYP2J2, MXD1, NAT10, NCAPG, SLC8A3, PIK3R1, DNAJB2, CLCNKA, RASEF, ARRB2, SYNRG, CCNO, LRIG2, TUBD1, INPP5A, TSC1, DDX56, GATC, DNAH9, GPR176,
CDC23, PRCD, NUDT22, WDR20, LOXL1, SLC25A22, NEFH, DBH, SMARCB1, RHOU, MAP3K1, CMSS1, IQCB1, EXOC4, CENPM, GPAT2, NBEAL1, GMPPB, MAP2K1, GYS1, FBXL17, SDK2, RSPH3, RAC2, ZFAND3,
ADH6, TAS2R10, BRF2, ERC2, MMP28, B3GNT5, KRT73, LRRC63, PNOC, SEC24D, NUDT11, STX7, MON2, TTLL7, ZNF451, SPNS1, ASCC2, B3GALNT1, ANKS6, SNPH, CA3, CXCL3, PTGFR, ANKRD12, FMN2,
TNFAIP3, FBLN1, TGFB1, FAM184A, CCDC85A, EML3, EML5, CYP2U1, GFAP, NINJ1, SLC15A1, CCL2, PROB1, FREM2, PZP, MAP7D1, SOX18, SOX10, PPFIA1, CYB561D2, RAB13, CXXC1, ANKRD23, TRIM33, ADO,
RCL1, TMEM25, TP73, ENAH, TRIAP1, ARID3B, WIPI1, IL11RA, ALK, CD9, ZRSR2, SLFN11, RNF14, SIX6, SRSF4, ELAC1, PRLHR, DNAJC4, ERBB4, NDUFS4, PITPNM2, LRBA, PCDHA4, TMEM9B, GNAI1,
TINF2, IRF2, SERTAD4, TNFRSF1A, BICD2, SMARCA2, TMEM235, CACNA1S, MTMR6, STXBP6, RABEP1, SNCA, C1QTNF1, C1QTNF5, CREB3L1, PRR16, STK24, PCK1, PHLDB1, PPM1N, HIVEP2, EOGT, PGRMC2, FRY, RBMS2,
SLC35A3, TOX4, SOAT2, PCCB, TOR1AIP1, PRDM6, MRC2, METAP2, ADORA2B, ARMCX5-GPRASP2, XKR6, DOK3, SLC25A2, ACSL1, TFF1, COMMD7, MIPEP, GSG1L, RSU1, SCEL, MCFD2, FAM13B, TMOD2, JCAD, MIDEAS,
SELENOO, H1-4, GUCY1A1, H2AJ, ERFE, CHCT1, ACP7, MARCHF4, SLC35H1, VCF2, AAGAB, SEZ6L, CALM1, VPS13D, TIAL1, WNT6, WNT4, PCSK5, PPP1R13B, TBKBP1, SLC7A1, ALG5, SLC25A34, MOB4, TRIM8,
GTF2H1, CHIC2, HOXA2, CPXM1, CRKL, UBAC1, KLC3, CHCHD5, ZNF511, TAPT1, HTR1B, SCUBE1, ANKRD50, GADD45A, KDM2A, FAM135A, SIAH1, FZD10, MAPK1IP1L, VWA1, TMBIM4, DRD2, FAM193B, TMED8, SULT2A1,
CDK11A, TMEM65, TMEM64, WDR47, ZBTB8A, ZFPM1, DGCR8, CNOT12, GLRX5, SV2C, SPIRE1, CERS6, RAB40B, SMAD6, BRD4, SRRM5, TMEM132D, CGRRF1, TMCC1, PHC3, MRPL48, JMJD6, JMJD8, APPL1, ACE,
ACAA1, FAM174B, SACK1F, BARHL2, FNIP1, PIP4K2C, AGRP, B4GAT1, BAG2, EXOSC1, MAEL, FBLL1, IPO8, SIL1, JPH1, PIK3C2A, CEP78, IRF2BPL, ATL2, HECW1, FGF13, EXOC6B, MXD3, TRPM2, EPN2,
PTBP1, MAPK8IP3, ZNF292, PRIMA1, EVC, CCNY, RALA, DNAJB1, PPP1R3E, VPS37A, MIS12, MED12L, PGPEP1L, DENR, EGLN1, HRAS, PPP6R1, ZNF398, KIF1A, LCA5L, FLT1, MARVELD2, NLRX1, DGKH, BLOC1S2,
APPBP2, ANK2, RAMP1, DHX33, NR4A2, TP53INP1, RYR2, ZNF804B, DCHS2, IBTK, INTS8, STK38, HBEGF, MINK1, HMX1, SPPL2A, ATP1A3, XPA, CLCN3, RAPH1, MYO1H, CTPS1, ZFP36L2, RRP15, LBX1,
SLC44A1, HIPK3, S100A9, LONRF3, GTPBP1, GTPBP2, PDE4DIP, DAB2IP, DNAJB11, METTL23, PPP2R3A, FOXB1, FBXW4, TMEM79, ZSCAN21, MBTPS1, TSC22D2, ADAMTSL5, IRS4, RBM6, GABRA5, DOCK4, EIF5B, EFNA1, MPPE1,
PEX14, REPS1, DAPP1, LRRC56, GJB2, EDEM2, LUC7L2, SLC25A42, NRAS, CABLES2, FDX1, ATXN1, RWDD4, IRAK3, PDLIM3, RYBP, KPNB1, IER5, THAP7, SCMH1, ATXN2L, PRICKLE2, SMAP1, KALRN, RFK,
COBL, HPCAL1, BNIP2, AKR7L, UHMK1, JAG2, JAG1, USP28, ADAMTS5, CDH4, FGF20, BTN3A3, NFE2L3, P3H4, STK17B, HECA, ABCC9, ENPP2, STK40, ATP6V0E1, DNAJC9, RNF152, PMPCA, SYCP1, TANC2,
FFAR3, FRMD5, FRMD7, KLF14, RGS9BP, ZDHHC16, E2F3, TRIO, RBBP9, PPP2R5E, SLC35D3, CDX1, RC3H2, ZNF280B, ZBTB17, CBLN4, CBLN1, LRRC8C, HCN4, STXBP1, STXBP5, S1PR4, SETDB1, SYK, DTX4,
CENPB, NHLRC1, PIK3AP1, RASAL2, TUBB2A, TCF24, GJD3, CLSTN1, MRPL38, PPM1H, PM20D2, TOX3, TTC7B, ANKRD13D, TXNRD1, FBXO28, IQGAP2, METAP1, GATA5, HS2ST1, AATF, FOXC1, UXS1, ASB1, SLC25A1,
USP43, ACSL3, HR, COMMD4, ANO6, IKBIP, HEY1, TSTD1, KCNQ2, SATB1, PIP5K1B, PHF14, STUB1, C1GALT1, BEND5, HPS5, SUDS3, USP3, LINGO2, SELENOF, ELOA, LNPK, RFLNB, H1-10, TUT7,
CARD19, CFAP298, ELOB, ENTR1, EEF1AKMT4, H2BC5, TENT5C, SLC66A1, DIPK2B, TMEM250, TOGARAM2, TAFA4, TNS1-AS1, ARK2C, HOXA13, TMEM164, STS, SMPD2, BRIP1, FKBP1B, NKAIN2, UNC5D, WNT3, ZDHHC3, NUP188,
ACTN1, PDXP, KLHL12, MARK3, SLC25A33, RIBC2, YBX1, UBA52, HOXA5, DBR1, ITGB1, LRP2, DAAM1, MAPKAPK5, ZFP91, WBP4, SLC22A23, CHERP, HELQ, SEL1L, MAB21L2, CDH13, CTBP2, NKX1-2, UGT8,
PAXBP1, MKRN1, MRPS18C, FHDC1, DHX15, HSPA1B, ESYT3, UBL3, GPR19, MAN1A2, STT3B, ARHGAP26, GNA12, TMEM132A, LRRC42, ZNF367, FBXO32, FRS2, MTCL2, PDCD5, ACLY, ASH1L, USO1, EXOSC7, CDC50B,
CGGBP1, GHR, FSTL4, SLCO5A1, GALNT14, RTN4RL1, SEC31A, CELSR2, PTPN4, OSTF1, GRIK5, PADI2, VPS37D, ANXA6, HUNK, NMRK1, GTF2A1, NPEPPS, ICA1L, KIF1B, SNX14, NRG3, HMGA2, WDR53, CYGB,
NR2F1, SETD5, ST8SIA1, STRBP, ANKRD44, HIC1, FBN2, SPTB, FNDC3B, BEGAIN, PBX3, NPTX2, MYO1D, CHD6, MMP24, URB2, GCC2, VPS26A, ERMARD, PCDH7, IRS2, PDE3B, ANKRD17, CSE1L, WASF2,
PLXNB2, MED18, KMT2C, NIP7, LMO1, DUSP12, IFT25, EP400, SGPP1, ACVR1C, ZDHHC1, RGS7BP, ZNF664, ENOPH1, DDX42, PRMT1, BPGM, USP20, MEGF9, HTR6, HTR7, CFL2, EDA, PAPLN, KDM3A,
RNF157, ELAVL1, SLC35D1, SYNJ1, ASPHD2, PTPRD, PTPRJ, SLC25A16, CCDC12, FNTA, CUL3, TMEM231, MEX3B, PRKCA, PPIL6, TOMM34, FAM171A2, PLEKHA7, COG8, PCBP1, C1QTNF3, MTSS1, GLI3, ESRP2, MSH5,
POP5, PDIK1L, SLC41A2, MCM3, XXYLT1, KDR, LSM11, TYW5, VASP, RPS6, RGMA, GRID1, CNIH4, TCERG1L, HTRA4, ZIC2, PRRC2A, FKBP4, PANK2, RPL10A, BMPR1A, HDGFL3, ELOC, TENT4B, GAREM1,
BLTP3B, TMEM266, HYCC1, MARCHF9, CTXND1, INSYN1, GSDMA, EIF4E1B, MACROD1, RAB33A, TMEM255A, FBXO17, PPCDC, NDEL1, FAM151A, ARHGAP44, KRT35, KRT34, KRT36, PPFIA4, HMGB3, SIPA1, CYTH4, CALCOCO1, LYPD8,
MRPS5, LHX4, IDI1, UBXN10, CTSD, NRCAM, PTHLH, TPPP3, AMT, ZGLP1, CPA1, LY96, TAAR8, SPEF1, HERC6, SAMD7, COPS6, FDFT1, FAM135B, KIAA1217, KISS1, CUZD1, PLEKHN1, SERPINA9, MUC16,
CT45A10, WWC2, ALDH3B2, ACADSB, CLEC4M, CDH12, SH2D4B, SPATA3, SCN11A, TMEM204, INHA, KLHL40, RNASE13, PRKD2, RARB, MTFR1, ANKRD66, LAPTM4B, NUDT16, NAALADL1, KNCN, OR8B12, HDAC9, CTNNA2, ZBP1,
ACSF3, RNF112, DPT, CUEDC1, ZNF2, SRRM3, SRRM2, GALK1, EFHC2, AKR1B10, CCL28, FNDC8, MATN1, TMEM109, ZP4, SPAG11A, CTNS, ZMYND10, OR4B1, HSPB7, NAV2, PDCD4, AIDA, KANK2, ANKRD37,
PSMB11, ACKR1, SLITRK6, SMG9, ARMCX1, KCTD11, GLT6D1, OR56B1, CLCA2, CACNA2D4, PRKAR1A, SLC34A3, NCKAP5, FAM114A2, TGM5, ADAM20, PPP1R12B, NATD1, CAMK2N2, GNB3, SLC35E4, AOC1, CRELD1, SNX12, P3H2,
PGM2L1, TET3, PITX3, KAT2A, SEC16B, ADAMTS12, CEBPD, RASGRF2, DHRS7, SNAI3, VKORC1, DZIP1, BTBD17, CD180, FGF7, MIXL1, NPS, CENPE, ANG, BSPRY, SLC2A10, NWD1, SPTSSB, RXRA, SPACA4,
IKZF5, ATG4A, ITGB1BP2, CLEC14A, EVI5, ADH7, KLHDC8B, S100A8, ZNF692, COPZ1, RUVBL2, MX1, FAM229A, FERMT1, SMIM5, KIAA2012, OR4C15, NALCN, ATF3, BUB1B, PPWD1, B3GALT4, SARDH, GPR20, GPR21,
MFAP3, MUSK, CHGA, MANSC4, NOL6, RPLP1, NPSR1, SLC22A13, GJB3, CCL8, OR2AG2, FREM1, SH2D6, TRPC4, KRT24, TNNT2, TM4SF1, ZNF469, TNNI3, TMTC1, GCDH, PLIN4, EGFL7, BSND, ACTG2,
FBXL2, BMF, PPP3R2, RNF212, KLRC1, MALL, ENPP5, IFNA7, XPNPEP2, LHCGR, ZNF580, TSSK3, ANGPT4, OR2A1, ATP13A3, SECTM1, CCIN, SAXO1, TMEM98, GGT5, IFT27, TMIE, ERVFRD-1, TNFRSF1B, GCAT,
BBS4, PSAPL1, CATSPER1, VAT1, OR2A14, S1PR3, IL5, PLEKHA1, DRAXIN, SLAMF9, PLCB3, STK25, TCF20, GSN, POLD1, GTSF1, MUC3B, TNPO1, HNF1A, VPS33B, STAC3, PICALM, F8, DYNLRB2, GPR37L1,
CMKLR1, HSP90AA1, RDH5, PES1, OR52R1, TMIGD1, HEYL, CXCL13, MYH3, MYH9, CNNM2, CCER2, VPS16, LTB4R2, NTS, TUBGCP5, FAM13C, PNMA8B, SGO2, MINDY4, TEPSIN, SMIM40, CCN6, HJV, NDUFAF8,
GARIN2, GARIN3, SHOC1, MYMK, CALHM4, NHERF4, FERRY3, TMEM278, TCOF1, ITGA1, ITGAD, ARTN, UPK1A, HOXA11, LRRC27, GCNT1, LPCAT4, DDIT4, FCER1G, SRD5A2, TRIML1, NACC1, EVI2A, FOXN1, SLC17A6,
OBSCN, EOMES, ACSS1, ADAM10, PAXIP1, ADSL, KRTAP26-1, CASQ2, ACACB, GPR146, DAGLA, POU4F1, NAT9, NAT8, TMEM256, KLHL13, KLHL17, EFCAB12, CHMP6, MYLK4, EEF1A2, DPH2, MOG, NKIRAS2, GAMT,
ISYNA1, LHX3, SDCCAG8, CBLL1, SCN1B, NID2, CA5B, CA5A, CTSA, CTSE, GLUL, MYO15A, SUPT5H, GSTA5, DMRT1, AGAP3, LRRC9, FGF1, PIR, EPHA6, MLXIPL, SLC4A3, DCTN5, CTXN3, STIM2,
CAMLG, FANK1, XBP1, UBTF, AADAT, MRPL14, SNCG, PCBP4, PTGR2, PPP1R14B, FAM219B, CLSPN, SEC14L2, IL15, ISL1, VWA2, PKIA, MAPK4, C2CD4D, MIEN1, ZFP14, XRRA1, TRIM50, ZNF219, SLC29A1,
CKS2, MRPS16, CD248, ZFPM2, CDH15, GTF3C4, AKNAD1, NIPAL1, NIPAL2, SPINK9, CALHM3, OAZ2, DVL3, WFDC8, PDXDC1, EDF1, QNG1, ESYT1, CLRN1, CLDN25, MPV17L, KLHL1, FATE1, SYNE3, STK10,
ZNRF4, RGSL1, OXGR1, SLC13A2, ZC3H14, SMAD5, ANKLE1, IL4R, SLA2, KCNK9, MFGE8, ACOX3, GAL3ST1, MATN4, SLC25A53, MORC4, CCDC6, LETMD1, DOC2A, GABRP, COL11A2, RASGEF1B, SMYD1, OMP, HSPB2,
ZKSCAN4, RAB39A, MPV17, ANKRD13C, MCTP2, TRIM26, ZNF385C, MYL12A, ABHD1, GDPD1, SEC11C, BMP2K, AHCY, ADGRF1, ADGRF3, ROM1, IRF2BP1, SHMT1, HECW2, VCAM1, VWC2, CEP170, CD82, PRAP1, MSLN,
MFNG, TEX35, TGM3, NOL10, AMDHD2, SLC22A5, PPP1R3C, VPS37B, RBM8A, ANXA2, ANXA5, KCTD3, TCN2, GPRC5C, ALG12, GPR179, DCAF15, SGMS2, ZNF395, JAM2, NLRP5, WDR27, WDR25, SLC25A24, MKS1,
TBL3, PDE8B, AREG, ORMDL3, ZC2HC1B, DEF6, NPR2, NRSN1, POLR1D, GRM5, TMEM221, LRTM1, CYP17A1, PRSS23, BTBD19, PROM2, SLC27A1, SDC1, SGCA, LEP, LHX6, RPP21, ABCC1, NDUFB6, SLC10A6,
DCLRE1A, SPAG6, PNLDC1, ABCA5, HSPBAP1, TCEAL6, ATP2A1, DPYSL2, CAP1, ZFYVE28, BFSP2, MUC20, ZC3H7A, NUDCD1, JKAMP, SUSD6, CCDC39, ATP8B1, DPPA2, TRIM42, LATS2, DDOST, CBY3, PLP1, MROH6,
KCNE4, CSNK1D, UMODL1, KCNIP3, RPS6KA2, KIAA0930, STRADA, TDRD5, CD151, TGFBRAP1, WRNIP1, PARM1, CNFN, CYP1B1, FMN1, MYOM2, MYOM1, KCNMB1, NAGK, DIRAS2, ATP1B2, ATP1B1, TUBB6, BCL7C, DCUN1D4,
LRRC52, TKTL1, OSBPL8, TUBB4B, ATP8A2, QPCTL, TCF7L2, LAMC2, PKD1L3, PNMA1, DPEP2, PDLIM2, ELMO3, SLC35G2, PCDHB5, NDST4, SYDE1, PGAM2, PPP1R9A, PRMT6, NUP50, SMAP2, ENTHD1, GNL2, PALB2,
A4GALT, CTRL, TRMT61A, RXFP4, SLC26A6, ARFGAP2, NPM3, NAB1, WDR81, USP25, ADAMTS7, NETO1, CARD10, FGF21, MVP, CYB5R2, SOX4, SOX5, ENPP4, LDHB, ZNF780A, SRR, PIGQ, PLVAP, MECP2,
ANGPT2, SYCP2, SLC22A17, FFAR2, RAET1G, MICAL1, DNMT3B, MOSPD3, PLEKHO2, PCDHA1, CDX2, KLHL36, ZFP28, TFPI, CFAP99, CCDC13, ZBTB16, TRIM68, SERTAD2, NXPE3, DIS3L2, CLDN8, ZSWIM3, ZBTB10, CALCA,
CALCB, CUL5, ARHGAP8, MRPL1, RPS6KC1, TRHDE, PA2G4, TOR3A, ZNF570, KCNAB3, FAM174A, GPR180, TLR9, RPH3AL, NAA30, CGNL1, ARHGEF39, GUCY1A2, SCN7A, CNOT3, CRACR2B, CDKN2C, DLC1, ID1, RRBP1,
ST3GAL1, ALG10B, RMND5A, TRIP11, TAS1R3, PACSIN3, PNPLA7, PNPLA5, THSD7B, GPR88, COX8C, LTB, TTC7A, CSF1, FBXO21, POU2F3, ZBTB22, SYT17, MYC, FASTKD1, CINP, RAB3C, BDKRB1, BDKRB2, NUTF2,
PRPF40B, TONSL, KIF5B, PPP1R17, TAPBP, ADRB3, PROX1, CHUK, RGMB, LPIN3, PKD2L1, DPP3, NDUFB11, NDUFB10, ELOVL1, RHCG, CXCL10, ADGRG6, UBN2, AANAT, FKBP3, GPX6, RCAN3, GRAMD1B, BGN,
OTOS, KIAA0040, CRYBG1, ATP5MK, CEMIP2, CGAS, CAVIN3, MCUB, SEPTIN3, LINS1, SMIM26, MINDY2, MTARC1, GRAMD2A, DNAAF11, DELE1, CFAP20DC, KICS2, TERB1, TEX44, NPY4R2, PEDS1, LOC107985101, TEX51, SMIM46
